# GO0006913 nucleocytoplasmic transport

Organism: Mus musculus
Source: miEAA, miRWalk GO mature

microRNAs (14):
mmu-miR-324-3p, mmu-miR-17-5p, mmu-miR-9-5p, mmu-miR-297a-5p, mmu-miR-7b-5p, mmu-miR-340-5p, mmu-miR-136-5p, mmu-miR-34b-5p, mmu-miR-19b-3p, mmu-miR-15a-5p, mmu-miR-24-3p, mmu-miR-190a-5p, mmu-miR-301b-3p, mmu-miR-149-5p
